# Acute cholangitis

Organism: Homo sapiens
Source: DisGeNET, all sources
Class: Disease or Syndrome

Score below 0.1, mostly text-mined (11):
CRP ACR ALB CAT GPT IL7 THBD VWF ADAMTS13 TREM1 LINC02605

UMLS: C0267917
